Organism: Bos taurus
Source: Gene Ontology annotations
Aspect: biological process
Evidence codes: IEA electronic annotation; ISS sequence or structural similarity

Genes annotated directly (2):
- SLC25A33 (solute carrier family 25 member 33): involved in, ISS
- SYAP1 (synapse associated protein 1): involved in, IEA

GO term: cellular response to insulin-like growth factor stimulus
Any process that results in a change in state or activity of a cell (in terms of movement, secretion, enzyme production, gene expression, etc.) as a result of an insulin-like growth factor stimulus.
Identifier: GO:1990314
Synonyms: cellular response to insulin-like growth factor
Parent terms: is a cellular response to peptide hormone stimulus
